Organism: Homo sapiens
Source: Harmonizome dataset HMDB Metabolites of Enzymes
Set type: metabolite
Association: protein-metabolite associations by manual literature curation
Measurement: association by literature curation

Genes (34):
APOC3 PNPLA4 LIPG MOGAT3 APOE PNLIPRP1 MOGAT2 PNLIPRP2 APOA1 APOA4 SLC27A1 P4HB DGAT2 LIPC CD36 DGAT1 APOA5 CES1 LIPE APOB MTTP PNLIP LIPA LPL CEL
CPT1A MOGAT1 CETP CPT2 PNPLA3 MGLL CPT1B LIPF PLB1

Gene set: TG(18:0/22:6(4Z,7Z,10Z,13Z,16Z,19Z)/22:5(7Z,10Z,13Z,16Z,19Z))
Link: http://www.hmdb.ca/metabolites/HMDB45448
